# E2F4 (E2F transcription factor 4) (part 2 of 5)

Organism: Homo sapiens
Source: GTRD 20.06
Method: at least one ChIP-seq meta-cluster of the factor in the promoter, -1000 to +100 bp from the transcription start site

Bound genes, continued:
CXXC5, CYB561, CYB561A3, CYB561D1, CYB561D2, CYB5A, CYB5B, CYB5D1, CYB5D2, CYB5R2, CYB5R3, CYB5R4, CYB5R5, CYBA, CYBC1, CYBRD1, CYC1, CYCS, CYLD, CYLD-AS1, CYMP, CYP1B1, CYP20A1, CYP24A1, CYP2AB1P,
CYP2E1, CYP2R1, CYP2S1, CYP2U1, CYP2W1, CYP39A1, CYP46A1, CYP51A1, CYP51A1-AS1, CYREN, CYRIB, CYSTM1, CYTH1, CYTH2, CYTH3, CZIB, CZIB-DT, D2HGDH, DAAM1, DAB1, DAB2, DAB2IP, DACT3, DAD1, DAG1,
DAGLA, DAGLB, DALRD3, DANCR, DAND5, DAP, DAP3, DAPK1, DAPK2, DAPK3, DARS1, DARS1-AS1, DARS2, DAXX, DAZAP1, DAZAP2, DBF4, DBF4B, DBI, DBIL5P, DBN1, DBNDD1, DBNDD2, DBNL, DBP,
DBR1, DBT, DCAF1, DCAF11, DCAF12, DCAF13, DCAF15, DCAF16, DCAF17, DCAF6, DCAF8, DCAKD, DCBLD2, DCDC2, DCK, DCLRE1A, DCLRE1B, DCLRE1C, DCP1A, DCP1B, DCP2, DCPH1, DCTD, DCTN1, DCTN2,
DCTN4, DCTN5, DCTN6, DCTN6-DT, DCTPP1, DCUN1D2, DCUN1D3, DCUN1D4, DCUN1D5, DCXR, DCXR-DT, DDA1, DDAH2, DDB1, DDB2, DDHD2, DDI2, DDIAS, DDIT3, DDIT4, DDIT4-AS1, DDOST, DDR1, DDR2, DDX1,
DDX10, DDX11, DDX11-AS1, DDX17, DDX18, DDX19A, DDX19A-DT, DDX19B, DDX21, DDX23, DDX24, DDX25, DDX27, DDX31, DDX39A, DDX39B, DDX39B-AS1, DDX3X, DDX41, DDX42, DDX46, DDX47, DDX49, DDX5, DDX50,
DDX51, DDX52, DDX55, DDX56, DDX59, DDX59-AS1, DDX6, DDX60L, DEAF1, DECR2, DEDD2, DEF6, DEF8, DEFB124, DEGS1, DEK, DELE1, DENND10, DENND1A, DENND1B, DENND1C, DENND2B, DENND2C, DENND3, DENND3-AS1,
DENND4A, DENND4B, DENND4C, DENND5A, DENND6A, DENND6A-DT, DENND6B, DENR, DEPDC1, DEPDC1B, DEPDC4, DEPDC5, DEPDC7, DEPTOR, DERA, DERL1, DERL2, DERL3, DESI1, DESI2, DET1, DEUP1, DEXI, DFFA, DFFB,
DGAT1, DGAT2, DGAT2-DT, DGCR2, DGCR6L, DGCR8, DGKA, DGKD, DGKE, DGKG, DGKH, DGKQ, DGKZ, DGLUCY, DGUOK, DGUOK-AS1, DHCR24, DHCR7, DHDDS, DHDH, DHFR, DHFR2, DHODH, DHPS, DHRS1,
DHRS11, DHRS12, DHRS13, DHRS3, DHRS4, DHRS4-AS1, DHRS4L2, DHRS7, DHRS7B, DHTKD1, DHX15, DHX16, DHX29, DHX30, DHX33, DHX34, DHX35, DHX36, DHX37, DHX38, DHX40, DHX57, DHX8, DHX9, DIABLO,
DIAPH1, DIAPH3, DICER1, DICER1-AS1, DIDO1, DIMT1, DIP2A, DIP2B, DIP2C, DIPK1A, DIPK2A, DIRC3, DIS3, DIS3L, DIS3L-AS1, DIS3L2, DISC1, DISP2, DISP3, DIXDC1, DKC1, DKKL1, DLAT, DLC1, DLD,
DLEU2, DLG1, DLG2, DLG3, DLG4, DLG5, DLGAP1-AS6, DLGAP4, DLGAP4-AS1, DLGAP5, DLL1, DLL3, DLST, DLX1, DLX2, DLX2-DT, DLX4, DMAC2, DMAC2L, DMAP1, DMC1, DMGDH, DMKN, DMPK, DMTF1,
DMTF1-AS1, DMTN, DMWD, DMXL1, DMXL2, DNA2, DNAAF1, DNAAF10, DNAAF11, DNAAF19, DNAAF3, DNAAF6, DNAAF8, DNAH1, DNAH14, DNAH2, DNAH6, DNAH7, DNAH9, DNAI1, DNAI4, DNAI7, DNAJA1, DNAJA2, DNAJA2-DT,
DNAJA3, DNAJB1, DNAJB11, DNAJB12, DNAJB14, DNAJB4, DNAJB5, DNAJB5-DT, DNAJB6, DNAJB9, DNAJC10, DNAJC11, DNAJC13, DNAJC14, DNAJC16, DNAJC17, DNAJC18, DNAJC19, DNAJC2, DNAJC21, DNAJC25, DNAJC25-GNG10, DNAJC27, DNAJC27-AS1, DNAJC3,
DNAJC3-DT, DNAJC30, DNAJC5, DNAJC6, DNAJC7, DNAJC8, DNAJC9, DNAJC9-AS1, DNAL1, DNAL4, DNALI1, DNASE1, DNASE1L1, DNASE1L2, DNASE2, DNER, DNHD1, DNLZ, DNM1, DNM1L, DNM2, DNM3, DNMBP, DNMT1, DNMT3A,
DNMT3B, DNPH1, DNTTIP1, DNTTIP2, DOC2A, DOCK2, DOCK3, DOCK4, DOCK7, DOCK7-DT, DOCK8, DOHH, DOK1, DOK4, DOLK, DOLPP1, DONSON, DOP1A, DOP1B, DOT1L, DPAGT1, DPCD, DPF1, DPF2, DPH1,
DPH2, DPH3, DPH5, DPH5-DT, DPH6, DPH6-DT, DPH7, DPM1, DPM2, DPM3, DPP3, DPP7, DPP8, DPP9, DPY19L1, DPY19L2P3, DPY19L3, DPY19L3-DT, DPY30, DPYD, DPYSL2, DPYSL3, DR1, DRAM1, DRAM2,
DRAP1, DRC10, DRC12, DRC2, DRC3, DRC4, DRC5, DRC8, DRC9, DRD1, DRD2, DRD4, DRG1, DRG2, DROSHA, DSC2, DSCAM-AS1, DSCC1, DSCR4, DSCR8, DSCR9, DSE, DSN1, DST, DSTN,
DTD1, DTD2, DTL, DTNB, DTNBP1, DTWD1, DTWD2, DTX1, DTX4, DTYMK, DUBR, DUS1L, DUS2, DUS3L, DUS4L, DUSP1, DUSP11, DUSP12, DUSP13B, DUSP14, DUSP15, DUSP16, DUSP18, DUSP19, DUSP23,
DUSP28, DUSP29, DUSP3, DUSP4, DUSP5, DUSP6, DUSP7, DUSP8, DUSP9, DUT, DUT-AS1, DVL1, DVL2, DVL3, DXO, DYM, DYNC1I2, DYNC1LI1, DYNC1LI2, DYNC1LI2-DT, DYNC2I1, DYNC2I2, DYNC2LI1, DYNLL1, DYNLL2,
DYNLL2-DT, DYNLRB1, DYNLRB2, DYNLT1, DYNLT2, DYNLT2B, DYNLT3, DYNLT4, DYRK1A, DYRK1B, DYRK2, DYRK3, DYRK4, DYSF, DZANK1, DZIP1, DZIP3, E2F1, E2F2, E2F3, E2F4, E2F5, E2F6, E2F7, E2F8,
E4F1, EAF2, EAPP, EARS2, EBAG9, EBF1, EBF2, EBF4, EBLN3P, EBNA1BP2, EBP, EBPL, ECD, ECE1, ECE2, ECHDC1, ECHDC2, ECHDC3, ECHS1, ECI1, ECI2, ECI2-DT, ECM1, ECPAS, ECSIT,
ECT2, EDARADD, EDC3, EDC4, EDEM1, EDEM2, EDEM3, EDF1, EDRF1, EDRF1-DT, EEA1, EED, EEF1A1, EEF1A1P23, EEF1AKMT1, EEF1AKMT2, EEF1AKMT3, EEF1B2, EEF1D, EEF1DP1, EEF1E1, EEF1G, EEF2, EEF2K, EEF2KMT,
EEFSEC, EEIG1, EEIG2, EEPD1, EFCAB11, EFCAB12, EFCAB13, EFCAB14, EFCAB5, EFCAB6, EFCAB6-DT, EFCAB7, EFEMP2, EFHB, EFHC1, EFHC2, EFHD1, EFHD2, EFL1, EFNA3, EFNA4, EFNA4-EFNA3, EFNB1, EFNB2, EFR3A,
EFTUD2, EGFL7, EGFLAM-AS4, EGFLAM-AS5, EGLN1, EGLN2, EGLN3, EGR2, EGR3, EHBP1, EHBP1L1, EHD1, EHD2, EHD3, EHD4, EHHADH, EHMT1, EHMT2, EI24, EID1, EID2B, EIF1, EIF1AD, EIF1AX, EIF1B,
EIF2AK1, EIF2AK2, EIF2AK3, EIF2AK3-DT, EIF2AK4, EIF2B1, EIF2B2, EIF2B3, EIF2B4, EIF2B5, EIF2D, EIF2S1, EIF2S2, EIF2S3, EIF3A, EIF3B, EIF3D, EIF3E, EIF3F, EIF3G, EIF3H, EIF3IP2, EIF3J, EIF3J-DT, EIF3K,
EIF3L, EIF3M, EIF4A1, EIF4A2, EIF4A3, EIF4B, EIF4E, EIF4E2, EIF4EBP2, EIF4EBP3, EIF4ENIF1, EIF4G1, EIF4G2, EIF4H, EIF5, EIF5A, EIF5A2, EIF5B, EIF6, EIPR1, ELAC1, ELAC2, ELANE, ELAPOR1, ELAPOR2,
ELAVL1, ELAVL3, ELF1, ELF2, ELFN1-AS1, ELK1, ELL, ELL2, ELMO2, ELMOD2, ELMOD3, ELN-AS1, ELOA, ELOA-AS1, ELOB, ELOC, ELOF1, ELOVL1, ELOVL3, ELOVL5, ELOVL7, ELP1, ELP2, ELP3, ELP4,
ELP5, ELP6, EMC1, EMC1-AS1, EMC10, EMC2, EMC3, EMC4, EMC6, EMC7, EMC8, EMC9, EMD, EME1, EME2, EMG1, EMG1-1, EML1, EML2, EML3, EML4, EML5, EML6, EMP1, EMP3,
EMSY, EMSY-DT, EN1, ENDOD1, ENDOG, ENDOV, ENG, ENGASE, ENHO, ENKD1, ENKUR, ENO1, ENO1-AS1, ENO3, ENO4, ENOPH1, ENOSF1, ENOX2, ENPP1, ENPP3, ENPP4, ENSA, ENSG00000004866, ENSG00000064489, ENSG00000100101,
ENSG00000105793, ENSG00000105889, ENSG00000111671, ENSG00000111780, ENSG00000111850, ENSG00000115239, ENSG00000116957, ENSG00000119812, ENSG00000120709, ENSG00000124224, ENSG00000124593, ENSG00000130703, ENSG00000137843, ENSG00000139323, ENSG00000141858, ENSG00000141979, ENSG00000142539, ENSG00000144455, ENSG00000144785, ENSG00000145075, ENSG00000145391, ENSG00000145979, ENSG00000149557, ENSG00000151327, ENSG00000152926,
ENSG00000156273, ENSG00000158169, ENSG00000158747, ENSG00000159216, ENSG00000159239, ENSG00000159712, ENSG00000163156, ENSG00000163602, ENSG00000164053, ENSG00000166272, ENSG00000166848, ENSG00000167774, ENSG00000169084, ENSG00000169093, ENSG00000171570, ENSG00000174840, ENSG00000175170, ENSG00000176124, ENSG00000176700, ENSG00000176912, ENSG00000177418, ENSG00000178636, ENSG00000178882, ENSG00000179082, ENSG00000180385,
ENSG00000181135, ENSG00000181222, ENSG00000182912, ENSG00000184220, ENSG00000184414, ENSG00000186184, ENSG00000186301, ENSG00000186448, ENSG00000187952, ENSG00000188002, ENSG00000188086, ENSG00000188185, ENSG00000188223, ENSG00000196295, ENSG00000196741, ENSG00000196826, ENSG00000196951, ENSG00000197182, ENSG00000197536, ENSG00000197912, ENSG00000197943, ENSG00000198106, ENSG00000198948, ENSG00000200084, ENSG00000202360,
ENSG00000203321, ENSG00000203441, ENSG00000203497, ENSG00000203546, ENSG00000203709, ENSG00000203761, ENSG00000203804, ENSG00000204055, ENSG00000204060, ENSG00000204685, ENSG00000205464, ENSG00000205534, ENSG00000205794, ENSG00000206145, ENSG00000206417, ENSG00000206549, ENSG00000206828, ENSG00000212127, ENSG00000213160, ENSG00000213297, ENSG00000213560, ENSG00000213888, ENSG00000213904, ENSG00000213999, ENSG00000214145,
ENSG00000214189, ENSG00000214369, ENSG00000214439, ENSG00000214796, ENSG00000214815, ENSG00000214826, ENSG00000215146, ENSG00000215154, ENSG00000215158, ENSG00000215237, ENSG00000215447, ENSG00000215464, ENSG00000215790, ENSG00000215838, ENSG00000215878, ENSG00000216331, ENSG00000216775, ENSG00000217372, ENSG00000217801, ENSG00000218027, ENSG00000219375, ENSG00000220347, ENSG00000220412, ENSG00000220804, ENSG00000221990,
ENSG00000222438, ENSG00000223398, ENSG00000223473, ENSG00000223475, ENSG00000223478, ENSG00000223546, ENSG00000223635, ENSG00000223653, ENSG00000223725, ENSG00000223734, ENSG00000223745, ENSG00000223768, ENSG00000223797, ENSG00000223935, ENSG00000224032, ENSG00000224043, ENSG00000224063, ENSG00000224157, ENSG00000224167, ENSG00000224232, ENSG00000224311, ENSG00000224321, ENSG00000224358, ENSG00000224418, ENSG00000224467,
ENSG00000224505, ENSG00000224614, ENSG00000224616, ENSG00000224647, ENSG00000224786, ENSG00000224897, ENSG00000224906, ENSG00000224988, ENSG00000225138, ENSG00000225173, ENSG00000225205, ENSG00000225264, ENSG00000225302, ENSG00000225407, ENSG00000225422, ENSG00000225446, ENSG00000225513, ENSG00000225675, ENSG00000225727, ENSG00000225760, ENSG00000225850, ENSG00000225880, ENSG00000225969, ENSG00000225975, ENSG00000225978,
ENSG00000225979, ENSG00000225981, ENSG00000226043, ENSG00000226074, ENSG00000226200, ENSG00000226212, ENSG00000226239, ENSG00000226330, ENSG00000226355, ENSG00000226386, ENSG00000226419, ENSG00000226435, ENSG00000226445, ENSG00000226553, ENSG00000226644, ENSG00000226659, ENSG00000226756, ENSG00000226803, ENSG00000226819, ENSG00000226853, ENSG00000226856, ENSG00000226864, ENSG00000226900, ENSG00000226912, ENSG00000226944,
ENSG00000227036, ENSG00000227110, ENSG00000227141, ENSG00000227398, ENSG00000227438, ENSG00000227492, ENSG00000227540, ENSG00000227543, ENSG00000227624, ENSG00000227634, ENSG00000227671, ENSG00000227702, ENSG00000227713, ENSG00000227775, ENSG00000227799, ENSG00000227803, ENSG00000227946, ENSG00000228015, ENSG00000228043, ENSG00000228065, ENSG00000228144, ENSG00000228175, ENSG00000228201, ENSG00000228265, ENSG00000228274,
ENSG00000228288, ENSG00000228293, ENSG00000228322, ENSG00000228323, ENSG00000228327, ENSG00000228350, ENSG00000228404, ENSG00000228432, ENSG00000228616, ENSG00000228624, ENSG00000228782, ENSG00000228791, ENSG00000228839, ENSG00000229155, ENSG00000229237, ENSG00000229291, ENSG00000229388, ENSG00000229498, ENSG00000229539, ENSG00000229582, ENSG00000229666, ENSG00000229694, ENSG00000229703, ENSG00000229715, ENSG00000229766,
ENSG00000229862, ENSG00000229947, ENSG00000230021, ENSG00000230084, ENSG00000230091, ENSG00000230104, ENSG00000230124, ENSG00000230258, ENSG00000230310, ENSG00000230337, ENSG00000230400, ENSG00000230501, ENSG00000230530, ENSG00000230555, ENSG00000230641, ENSG00000230658, ENSG00000230695, ENSG00000230910, ENSG00000230955, ENSG00000231031, ENSG00000231154, ENSG00000231188, ENSG00000231294, ENSG00000231304, ENSG00000231471,
ENSG00000231513, ENSG00000231584, ENSG00000231643, ENSG00000231770, ENSG00000231840, ENSG00000231856, ENSG00000231881, ENSG00000232022, ENSG00000232063, ENSG00000232065, ENSG00000232098, ENSG00000232104, ENSG00000232332, ENSG00000232412, ENSG00000232480, ENSG00000232504, ENSG00000232624, ENSG00000232903, ENSG00000232947, ENSG00000233008, ENSG00000233058, ENSG00000233203, ENSG00000233246, ENSG00000233268, ENSG00000233328,
ENSG00000233396, ENSG00000233483, ENSG00000233509, ENSG00000233529, ENSG00000233766, ENSG00000233797, ENSG00000233806, ENSG00000233825, ENSG00000233836, ENSG00000233871, ENSG00000233937, ENSG00000234142, ENSG00000234233, ENSG00000234336, ENSG00000234350, ENSG00000234489, ENSG00000234494, ENSG00000234509, ENSG00000234515, ENSG00000234688, ENSG00000234695, ENSG00000235013, ENSG00000235021, ENSG00000235035, ENSG00000235042,
ENSG00000235058, ENSG00000235079, ENSG00000235084, ENSG00000235151, ENSG00000235159, ENSG00000235189, ENSG00000235214, ENSG00000235237, ENSG00000235267, ENSG00000235354, ENSG00000235449, ENSG00000235501, ENSG00000235790, ENSG00000235910, ENSG00000235944, ENSG00000235945, ENSG00000235968, ENSG00000236008, ENSG00000236021, ENSG00000236118, ENSG00000236153, ENSG00000236200, ENSG00000236208, ENSG00000236269, ENSG00000236514,
ENSG00000236519, ENSG00000236617, ENSG00000236677, ENSG00000236751, ENSG00000237004, ENSG00000237021, ENSG00000237054, ENSG00000237276, ENSG00000237298, ENSG00000237301, ENSG00000237436, ENSG00000237499, ENSG00000237643, ENSG00000237753, ENSG00000237784, ENSG00000237786, ENSG00000237854, ENSG00000237879, ENSG00000237945, ENSG00000237947, ENSG00000237980, ENSG00000238058, ENSG00000238279, ENSG00000238287, ENSG00000238290,
ENSG00000239500, ENSG00000239523, ENSG00000239569, ENSG00000239899, ENSG00000239911, ENSG00000239944, ENSG00000239969, ENSG00000239985, ENSG00000240027, ENSG00000240050, ENSG00000240063, ENSG00000240429, ENSG00000240790, ENSG00000240875, ENSG00000242073, ENSG00000242162, ENSG00000242337, ENSG00000242759, ENSG00000243193, ENSG00000243479, ENSG00000243501, ENSG00000244036, ENSG00000244513, ENSG00000244560, ENSG00000244573,
ENSG00000244627, ENSG00000244649, ENSG00000244717, ENSG00000244879, ENSG00000245059, ENSG00000245112, ENSG00000245281, ENSG00000245322, ENSG00000245552, ENSG00000245750, ENSG00000245904, ENSG00000245910, ENSG00000245958, ENSG00000246263, ENSG00000246323, ENSG00000246560, ENSG00000246575, ENSG00000246877, ENSG00000246889, ENSG00000246982, ENSG00000247199, ENSG00000247317, ENSG00000247324, ENSG00000247735, ENSG00000248092,
ENSG00000248101, ENSG00000248161, ENSG00000248215, ENSG00000248235, ENSG00000248275, ENSG00000248278, ENSG00000248503, ENSG00000248587, ENSG00000248846, ENSG00000248884, ENSG00000248925, ENSG00000248993, ENSG00000248996, ENSG00000249085, ENSG00000249141, ENSG00000249240, ENSG00000249249, ENSG00000249307, ENSG00000249345, ENSG00000249406, ENSG00000249494, ENSG00000249572, ENSG00000249650, ENSG00000249673, ENSG00000249679,
ENSG00000249740, ENSG00000249819, ENSG00000249898, ENSG00000250061, ENSG00000250129, ENSG00000250159, ENSG00000250222, ENSG00000250264, ENSG00000250299, ENSG00000250600, ENSG00000250634, ENSG00000250644, ENSG00000250654, ENSG00000250762, ENSG00000250886, ENSG00000250900, ENSG00000250938, ENSG00000251003, ENSG00000251131, ENSG00000251151, ENSG00000251161, ENSG00000251298, ENSG00000251396, ENSG00000251445, ENSG00000251535,
ENSG00000251537, ENSG00000251604, ENSG00000251661, ENSG00000251680, ENSG00000252139, ENSG00000252211, ENSG00000252839, ENSG00000253172, ENSG00000253196, ENSG00000253258, ENSG00000253320, ENSG00000253390, ENSG00000253445, ENSG00000253549, ENSG00000253582, ENSG00000253603, ENSG00000253618, ENSG00000253633, ENSG00000253695, ENSG00000253720, ENSG00000253819, ENSG00000253912, ENSG00000253917, ENSG00000253981, ENSG00000254333,
ENSG00000254483, ENSG00000254518, ENSG00000254553, ENSG00000254635, ENSG00000254678, ENSG00000254692, ENSG00000254699, ENSG00000254732, ENSG00000254762, ENSG00000254791, ENSG00000254854, ENSG00000254860, ENSG00000254887, ENSG00000254929, ENSG00000254973, ENSG00000255054, ENSG00000255073, ENSG00000255104, ENSG00000255121, ENSG00000255136, ENSG00000255139, ENSG00000255145, ENSG00000255198, ENSG00000255234, ENSG00000255236,
ENSG00000255254, ENSG00000255292, ENSG00000255432, ENSG00000255439, ENSG00000255507, ENSG00000255508, ENSG00000255513, ENSG00000255517, ENSG00000255568, ENSG00000255663, ENSG00000255734, ENSG00000255835, ENSG00000255872, ENSG00000255899, ENSG00000255921, ENSG00000255966, ENSG00000255968, ENSG00000255992, ENSG00000256028, ENSG00000256030, ENSG00000256073, ENSG00000256100, ENSG00000256128, ENSG00000256206, ENSG00000256377,
ENSG00000256407, ENSG00000256500, ENSG00000256514, ENSG00000256566, ENSG00000256591, ENSG00000256594, ENSG00000256632, ENSG00000256646, ENSG00000256742, ENSG00000256825, ENSG00000256861, ENSG00000256966, ENSG00000257052, ENSG00000257129, ENSG00000257135, ENSG00000257155, ENSG00000257221, ENSG00000257252, ENSG00000257303, ENSG00000257327, ENSG00000257355, ENSG00000257379, ENSG00000257433, ENSG00000257489, ENSG00000257512,
ENSG00000257718, ENSG00000257767, ENSG00000257800, ENSG00000257808, ENSG00000257818, ENSG00000257839, ENSG00000257921, ENSG00000258017, ENSG00000258072, ENSG00000258082, ENSG00000258101, ENSG00000258125, ENSG00000258186, ENSG00000258256, ENSG00000258285, ENSG00000258311, ENSG00000258325, ENSG00000258384, ENSG00000258404, ENSG00000258446, ENSG00000258457, ENSG00000258465, ENSG00000258539, ENSG00000258568, ENSG00000258620,
ENSG00000258633, ENSG00000258653, ENSG00000258655, ENSG00000258658, ENSG00000258665, ENSG00000258674, ENSG00000258677, ENSG00000258691, ENSG00000258704, ENSG00000258728, ENSG00000258790, ENSG00000258924, ENSG00000258957, ENSG00000258982, ENSG00000258999, ENSG00000259053, ENSG00000259060, ENSG00000259066, ENSG00000259080, ENSG00000259132, ENSG00000259155, ENSG00000259164, ENSG00000259171, ENSG00000259215, ENSG00000259251,
ENSG00000259316, ENSG00000259347, ENSG00000259349, ENSG00000259424, ENSG00000259425, ENSG00000259467, ENSG00000259522, ENSG00000259577, ENSG00000259595, ENSG00000259664, ENSG00000259685, ENSG00000259687, ENSG00000259700, ENSG00000259753, ENSG00000259755, ENSG00000259784, ENSG00000259788, ENSG00000259827, ENSG00000259843, ENSG00000259867, ENSG00000259984, ENSG00000260000, ENSG00000260007, ENSG00000260018, ENSG00000260081,
ENSG00000260093, ENSG00000260101, ENSG00000260148, ENSG00000260156, ENSG00000260170, ENSG00000260213, ENSG00000260219, ENSG00000260233, ENSG00000260274, ENSG00000260281, ENSG00000260282, ENSG00000260285, ENSG00000260338, ENSG00000260342, ENSG00000260404, ENSG00000260430, ENSG00000260475, ENSG00000260493, ENSG00000260498, ENSG00000260519, ENSG00000260526, ENSG00000260537, ENSG00000260565, ENSG00000260572, ENSG00000260608,
ENSG00000260641, ENSG00000260669, ENSG00000260702, ENSG00000260714, ENSG00000260729, ENSG00000260735, ENSG00000260742, ENSG00000260774, ENSG00000260778, ENSG00000260806, ENSG00000260874, ENSG00000260899, ENSG00000260927, ENSG00000260992, ENSG00000261029, ENSG00000261067, ENSG00000261071, ENSG00000261215, ENSG00000261235, ENSG00000261242, ENSG00000261348, ENSG00000261420, ENSG00000261423, ENSG00000261431, ENSG00000261459,
ENSG00000261485, ENSG00000261514, ENSG00000261553, ENSG00000261575, ENSG00000261717, ENSG00000261761, ENSG00000261832, ENSG00000261884, ENSG00000261886, ENSG00000262001, ENSG00000262099, ENSG00000262304, ENSG00000262481, ENSG00000262560, ENSG00000262633, ENSG00000262660, ENSG00000262728, ENSG00000262879, ENSG00000263020, ENSG00000263063, ENSG00000263212, ENSG00000263293, ENSG00000263307, ENSG00000263370, ENSG00000263585,
ENSG00000263620, ENSG00000263627, ENSG00000263709, ENSG00000263809, ENSG00000263884, ENSG00000263963, ENSG00000264070, ENSG00000264138, ENSG00000264187, ENSG00000264300, ENSG00000264488, ENSG00000264538, ENSG00000264545, ENSG00000264772, ENSG00000264920, ENSG00000265008, ENSG00000265028, ENSG00000265257, ENSG00000265342, ENSG00000265451, ENSG00000265799, ENSG00000265818, ENSG00000265888, ENSG00000266149, ENSG00000266202,
ENSG00000266441, ENSG00000266673, ENSG00000266824, ENSG00000266885, ENSG00000266904, ENSG00000266950, ENSG00000266953, ENSG00000266969, ENSG00000267001, ENSG00000267002, ENSG00000267036, ENSG00000267059, ENSG00000267110, ENSG00000267120, ENSG00000267121, ENSG00000267140, ENSG00000267147, ENSG00000267173, ENSG00000267179, ENSG00000267188, ENSG00000267228, ENSG00000267261, ENSG00000267265, ENSG00000267268, ENSG00000267278,
ENSG00000267280, ENSG00000267282, ENSG00000267299, ENSG00000267321, ENSG00000267322, ENSG00000267334, ENSG00000267340, ENSG00000267383, ENSG00000267385, ENSG00000267395, ENSG00000267416, ENSG00000267432, ENSG00000267452, ENSG00000267477, ENSG00000267518, ENSG00000267552, ENSG00000267561, ENSG00000267598, ENSG00000267676, ENSG00000267699, ENSG00000267737, ENSG00000267740, ENSG00000267750, ENSG00000267751, ENSG00000267765,
ENSG00000267778, ENSG00000267852, ENSG00000267858, ENSG00000267905, ENSG00000267986, ENSG00000268061, ENSG00000268107, ENSG00000268133, ENSG00000268173, ENSG00000268230, ENSG00000268364, ENSG00000268400, ENSG00000268434, ENSG00000268643, ENSG00000268744, ENSG00000268750, ENSG00000268784, ENSG00000268858, ENSG00000268869, ENSG00000268870, ENSG00000268889, ENSG00000268957, ENSG00000269026, ENSG00000269107, ENSG00000269139,
ENSG00000269145, ENSG00000269153, ENSG00000269303, ENSG00000269307, ENSG00000269352, ENSG00000269388, ENSG00000269476, ENSG00000269514, ENSG00000269533, ENSG00000269646, ENSG00000269711, ENSG00000269749, ENSG00000269755, ENSG00000269859, ENSG00000269921, ENSG00000269961, ENSG00000270024, ENSG00000270136, ENSG00000270177, ENSG00000270299, ENSG00000270330, ENSG00000270344, ENSG00000270419, ENSG00000270504, ENSG00000270604,
ENSG00000270607, ENSG00000270673, ENSG00000270705, ENSG00000270761, ENSG00000270775, ENSG00000270876, ENSG00000270982, ENSG00000271002, ENSG00000271040, ENSG00000271099, ENSG00000271119, ENSG00000271335, ENSG00000271361, ENSG00000271380, ENSG00000271443, ENSG00000271538, ENSG00000271576, ENSG00000271664, ENSG00000271741, ENSG00000271784, ENSG00000271849, ENSG00000271853, ENSG00000271855, ENSG00000271857, ENSG00000271888,
ENSG00000271918, ENSG00000271938, ENSG00000271949, ENSG00000271959, ENSG00000271991, ENSG00000272057, ENSG00000272086, ENSG00000272104, ENSG00000272146, ENSG00000272162, ENSG00000272172, ENSG00000272192, ENSG00000272195, ENSG00000272259, ENSG00000272269, ENSG00000272273, ENSG00000272277, ENSG00000272282, ENSG00000272381, ENSG00000272410, ENSG00000272438, ENSG00000272459, ENSG00000272523, ENSG00000272524, ENSG00000272556,
ENSG00000272562, ENSG00000272617, ENSG00000272645, ENSG00000272647, ENSG00000272657, ENSG00000272662, ENSG00000272663, ENSG00000272677, ENSG00000272679, ENSG00000272693, ENSG00000272734, ENSG00000272741, ENSG00000272752, ENSG00000272762, ENSG00000272772, ENSG00000272853, ENSG00000272869, ENSG00000272888, ENSG00000272894, ENSG00000272896, ENSG00000272916, ENSG00000272921, ENSG00000272931, ENSG00000272967, ENSG00000272980,
ENSG00000272994, ENSG00000273025, ENSG00000273049, ENSG00000273106, ENSG00000273154, ENSG00000273155, ENSG00000273179, ENSG00000273184, ENSG00000273189, ENSG00000273217, ENSG00000273257, ENSG00000273269, ENSG00000273270, ENSG00000273299, ENSG00000273331, ENSG00000273340, ENSG00000273345, ENSG00000273432, ENSG00000273537, ENSG00000273596, ENSG00000273628, ENSG00000273654, ENSG00000273674, ENSG00000273677, ENSG00000273712,
ENSG00000273724, ENSG00000273734, ENSG00000274086, ENSG00000274259, ENSG00000274269, ENSG00000274322, ENSG00000274430, ENSG00000274605, ENSG00000274760, ENSG00000274798, ENSG00000274874, ENSG00000274915, ENSG00000274922, ENSG00000275069, ENSG00000275198, ENSG00000275294, ENSG00000275312, ENSG00000275468, ENSG00000275527, ENSG00000275559, ENSG00000275613, ENSG00000275646, ENSG00000275674, ENSG00000275688, ENSG00000275693,
ENSG00000276087, ENSG00000276089, ENSG00000276528, ENSG00000276576, ENSG00000276675, ENSG00000276784, ENSG00000276805, ENSG00000276991, ENSG00000277108, ENSG00000277112, ENSG00000277142, ENSG00000277444, ENSG00000277460, ENSG00000277502, ENSG00000277511, ENSG00000277599, ENSG00000277602, ENSG00000277782, ENSG00000277830, ENSG00000277922, ENSG00000278013, ENSG00000278050, ENSG00000278077, ENSG00000278144, ENSG00000278180,
ENSG00000278822, ENSG00000278913, ENSG00000278952, ENSG00000278993, ENSG00000279048, ENSG00000279069, ENSG00000279086, ENSG00000279114, ENSG00000279128, ENSG00000279140, ENSG00000279164, ENSG00000279198, ENSG00000279212, ENSG00000279227, ENSG00000279255, ENSG00000279257, ENSG00000279259, ENSG00000279283, ENSG00000279306, ENSG00000279329, ENSG00000279363, ENSG00000279368, ENSG00000279369, ENSG00000279407, ENSG00000279422,
ENSG00000279430, ENSG00000279446, ENSG00000279450, ENSG00000279491, ENSG00000279539, ENSG00000279584, ENSG00000279605, ENSG00000279609, ENSG00000279613, ENSG00000279673, ENSG00000279708, ENSG00000279713, ENSG00000279742, ENSG00000279744, ENSG00000279753, ENSG00000279799, ENSG00000279827, ENSG00000279840, ENSG00000279859, ENSG00000279865, ENSG00000279879, ENSG00000279884, ENSG00000279886, ENSG00000279901, ENSG00000279925,
ENSG00000279988, ENSG00000280024, ENSG00000280032, ENSG00000280046, ENSG00000280129, ENSG00000280152, ENSG00000280161, ENSG00000280186, ENSG00000280187, ENSG00000280194, ENSG00000280211, ENSG00000280221, ENSG00000280233, ENSG00000280247, ENSG00000280277, ENSG00000280303, ENSG00000280331, ENSG00000280351, ENSG00000280367, ENSG00000280426, ENSG00000280440, ENSG00000280530, ENSG00000280571, ENSG00000280671, ENSG00000280890
